detection of bacterium
Rattus norvegicus, Gene Ontology annotations

The series of events in which a stimulus from a bacterium is received and converted into a molecular signal.

Identifier: GO:0016045
Synonyms: detection of bacteria
Parent terms: is a response to bacterium; is a detection of other organism
Child terms with annotated genes: detection of bacterial lipoprotein (4)
Aspect: biological process
Evidence codes: IBA biological aspect of ancestor; IEA electronic annotation; ISO sequence orthology; ISS sequence or structural similarity

Genes annotated directly (8):
- Naip5 (NLR family, apoptosis inhibitory protein 5): involved in, IBA
- Pglyrp1 (peptidoglycan recognition protein 1): involved in, ISO
- Nlrc4 (NLR family, CARD domain containing 4): involved in, ISS; IBA; IEA; ISO
- Clec4m (C-type lectin domain family 4 member M): acts upstream of or within, ISO
- Pglyrp3 (peptidoglycan recognition protein 3): involved in, ISO
- Parg (poly (ADP-ribose) glycohydrolase): acts upstream of or within, ISO
- LOC134485743 (peptidoglycan recognition protein 3-like): involved in, ISO
- Naip6 (NLR family, apoptosis inhibitory protein 6): involved in, IBA; ISO

Genes annotated directly: involved in, IEA; ISO (4):
- Nod1 (nucleotide-binding oligomerization domain containing 1)
- Nod2 (nucleotide-binding oligomerization domain containing 2)
- Pglyrp2 (peptidoglycan recognition protein 2)
- Pglyrp4 (peptidoglycan recognition protein 4)

Further genes annotated to more specific terms (4):
- Ssc5d (scavenger receptor cysteine rich family member with 5 domains)
- Tlr1 (toll-like receptor 1)
- Tlr2 (toll-like receptor 2)
- Tlr6 (toll-like receptor 6)
